Gene list: GPR152 IDG GPCR ARCHS4 coexpression
Species: Homo sapiens
Database: Enrichr library ARCHS4 IDG Coexp
Set type: genes whose expression correlates most with the named gene across public RNA-seq samples
Resource: http://amp.pharm.mssm.edu/archs4

Genes (299):
AARSD1, AC006509.7, AC006978.6, AC007790.4, AC007969.5, AC008072.1, AC008686.1, AC010468.1, AC011742.3, AC013262.1, AC013429.5, AC063976.7, AC073055.2, AC074141.1, AC104057.1, AC118758.1, ACSM1, ADAM28, ADAP2, ADHFE1, AGXT2, AL138479.3, AMMECR1L, ANKRD13D, ANTXRLP1,
APOBEC3D, ARHGAP24, ARHGEF9, ARID2, ARPC4-TTLL3, ASB6, B4GALT4, BANK1, BNIP2, BNIP3P11, BNIP3P24, BRF1, BTBD7P1, BTG1, C1orf210, C2CD2L, C9orf43, CABP4, CCDC28B, CCDC32, CCDC60, CCNI2, CCT6B, CD19, CD79A,
CDC14A, CDRT4, CEP43, CH507-9B2.1, CHIAP2, CHRNA2, CLC, CLEC2D, CLK3, CNDP1, CNOT8, CNPY1, CNR2, COPB1, CTB-159G17.3, CTC-451P13.1, CTD-2312P21.1, CTD-2313D3.1, CXCR5, CYB561A3, DCDC1, DCUN1D3, DMAC2L, DMC1, DMWD,
DND1, DOCK8, DUX4L17, EEF1A1P8, ELL2P1, EML5, EYA1, FADS3, FAM90A25P, FAT3, FCRL1, FOXL2NB, FOXP1, FYRD1, GALC, GGA2, GPR32, GPR65, GREP1, GRM1, GVINP1, GZMOP, HMGB1P1, HMGN1P14, HOXA5,
HSH2D, HSPD1P5, IGHJ2, IGHJ6, IGHV5-78, IGKJ5, IGLC6, IGLJ2, IREB2, KB-1027C11.4, KBTBD8, KCND1, KIF6, KLRG1, KMT2C, KRT18P61, KRT8P37, KSR2, LIN37, LPAL2, LPAR3, LPIN3, LRRN4CL, LUC7L2, LY9,
MCCC1, MED12L, METTL25, MIXL1, MNT, MS4A1, MTATP6P2, MTATP8P1, MTCO1P22, MTCO2P22, MTCYBP18, MTCYBP19, MTCYBP7, MTHFD2P1, MTND2P16, MTND3P25, MTND4LP30, MTND4LP5, MTND4P24, MTND4P26, MTND4P35, MTRNR2L5, NACA3P, NCOA1, NDE1,
NEK8, NEU3, NOG, NUAK2, NUTM2A, P2RY12, PCDHB1, PDE12, PDE4B, PGLYRP2, PHACTR4, PLA2G6, PLCL1, POTEF, POU5F1P6, PPP1R2P1, PPP1R36, PRG2, PRSS40A, PSORS1C1, PTCD2, PTGER1, PTGR3, PTP4A2, RAB44,
RBMS2, RCSD1, RFPL3S, RFX8, RHOXF2B, RIC8B, RIGI, RNF122, RNF125, RP1-149A16.16, RP11-1113L8.6, RP11-111H13.1, RP11-113I24.1, RP11-118H4.1, RP11-153M7.3, RP11-154D6.2, RP11-185N2.1, RP11-192H23.4, RP11-215A19.2, RP11-265B8.5, RP11-26J3.4, RP11-291L19.1, RP11-294C11.2, RP11-309L24.4, RP11-318A15.7,
RP11-350O14.18, RP11-365H23.1, RP11-461G12.2, RP11-478C6.2, RP11-47I22.4, RP11-484L7.1, RP11-48B14.1, RP11-493G17.4, RP11-4M23.4, RP11-507K13.6, RP11-583F2.1, RP11-613G13.1, RP11-627K11.3, RP11-635N19.2, RP11-665C16.1, RP11-693N9.2, RP11-69H7.2, RP11-704M14.2, RP11-777B9.4, RP11-809N8.5, RP11-93O17.2, RP13-93L13.2, RP3-417G15.1, RP3-455H14.1, RP3-499B10.3,
RP4-569D19.5, RPGRIP1, RPL21P44, RPL23AP37, RPL23AP59, RPL32P3, RPL34P18, RPL36AP15, RPL7P32, RPS3AP22, RPS3AP25, RPS3AP26, RPS3AP41, RPS3AP44, RPS3AP46, RPS3AP47, RPS3AP5, SCAF4, SHCBP1L, SHISA9, SHOX, SLC22A9, SLC25A45, SLC38A11, SLC60A2P1,
SLCO1A2, SNX29P2, SP110, SPATA4, SPC25, SPHK2, ST13P10, STPG2, SUN3, TCHH, THUMPD2, TIRAP, TLR10, TMED1, TNFRSF13C, TRAJ3, TRAJ6, TRBV14, TRIM38, TSSK4, TTC21A, TTLL3, TXNDC16, UBBP3, UBTFL9,
VKORC1L1, WASF2, WNT16, Z97634.3, ZBTB48, ZC3H11D, ZC3H14, ZKSCAN8P1, ZNF182, ZNF266, ZNF397, ZNF414, ZNF609, ZNF660, ZNF683, ZNF688, ZNF707, ZNF713, ZNF80, ZNF800, ZNF815P, ZNF890P, ZSCAN18, ZYG11A
